Organism: Homo sapiens
Source: Harmonizome dataset GO Molecular Function Annotations 2015
Set type: molecular function

Genes (46):
- MT-ND4L (mitochondrially encoded NADH 4L dehydrogenase)
- COXFA4 (cytochrome c oxidase associated subunit FA4)
- NDUFB10 (NADH:ubiquinone oxidoreductase subunit B10)
- NDUFC1 (NADH:ubiquinone oxidoreductase subunit C1)
- NDUFA7 (NADH:ubiquinone oxidoreductase subunit A7)
- NDUFA3 (NADH:ubiquinone oxidoreductase subunit A3)
- AIFM2 (AIF family member 2, ferroptosis suppressor)
- MT-ND4 (mitochondrially encoded NADH dehydrogenase 4)
- NDUFAB1 (NADH:ubiquinone oxidoreductase subunit AB1)
- NDUFAF2 (NADH:ubiquinone oxidoreductase complex assembly factor 2)
- NDUFB9 (NADH:ubiquinone oxidoreductase subunit B9)
- NDUFA2 (NADH:ubiquinone oxidoreductase subunit A2)
- NDUFA8 (NADH:ubiquinone oxidoreductase subunit A8)
- NDUFS8 (NADH:ubiquinone oxidoreductase core subunit S8)
- NDUFS7 (NADH:ubiquinone oxidoreductase core subunit S7)
- NDUFV2 (NADH:ubiquinone oxidoreductase core subunit V2)
- NDUFB4 (NADH:ubiquinone oxidoreductase subunit B4)
- NDUFS2 (NADH:ubiquinone oxidoreductase core subunit S2)
- NDUFS5 (NADH:ubiquinone oxidoreductase subunit S5)
- NDUFS4 (NADH:ubiquinone oxidoreductase subunit S4)
- NDUFV3 (NADH:ubiquinone oxidoreductase subunit V3)
- NDUFA12 (NADH:ubiquinone oxidoreductase subunit A12)
- NDUFA5 (NADH:ubiquinone oxidoreductase subunit A5)
- NDUFB2 (NADH:ubiquinone oxidoreductase subunit B2)
- NDUFB6 (NADH:ubiquinone oxidoreductase subunit B6)
- NDUFV1 (NADH:ubiquinone oxidoreductase core subunit V1)
- NDUFC2-KCTD14 (NDUFC2-KCTD14 readthrough)
- MT-ND6 (mitochondrially encoded NADH dehydrogenase 6)
- NDUFS3 (NADH:ubiquinone oxidoreductase core subunit S3)
- NDUFA6 (NADH:ubiquinone oxidoreductase subunit A6)
- NDUFS1 (NADH:ubiquinone oxidoreductase core subunit S1)
- NDUFA9 (NADH:ubiquinone oxidoreductase subunit A9)
- NDUFB7 (NADH:ubiquinone oxidoreductase subunit B7)
- NDUFA13 (NADH:ubiquinone oxidoreductase subunit A13)
- MT-ND3 (mitochondrially encoded NADH dehydrogenase 3)
- MT-ND2 (mitochondrially encoded NADH dehydrogenase 2)
- NDUFC2 (NADH:ubiquinone oxidoreductase subunit C2)
- NDUFA1 (NADH:ubiquinone oxidoreductase subunit A1)
- MT-ND5 (mitochondrially encoded NADH dehydrogenase 5)
- NDUFB5 (NADH:ubiquinone oxidoreductase subunit B5)
- NDUFS6 (NADH:ubiquinone oxidoreductase subunit S6)
- NDUFB1 (NADH:ubiquinone oxidoreductase subunit B1)
- NDUFB3 (NADH:ubiquinone oxidoreductase subunit B3)
- MT-ND1 (mitochondrially encoded NADH dehydrogenase 1)
- NDUFA10 (NADH:ubiquinone oxidoreductase subunit A10)
- NDUFB8 (NADH:ubiquinone oxidoreductase subunit B8)

Gene list: nadh dehydrogenase (quinone) activity
Catalysis of the reaction: NADH + H+ + a quinone = NAD+ + a quinol. (Gene Ontology, GO_0050136)
Link: http://amigo.geneontology.org/amigo/term/GO:0050136
